Gene set: LINC01096
Species: Homo sapiens
Database: Enrichr library lncHUB lncRNA Co-Expression
Set type: genes whose expression correlates most with the named gene across public RNA-seq samples
Resource: https://amp.pharm.mssm.edu/lnchub/

Genes (100):
ADAMTS7, ALYREF, AURKB, BIRC5, C14orf39, C4orf46, C5orf34, CCNA2, CCNB2, CDCA5, CDH24, CDK1, CENPH, CENPL, CENPO, CHAF1A, CHAF1B, CHST14, DIPK2A, EBF3, ELAVL1, FANCE, FBN2, FEN1, FOXC1,
FOXD1, FZD7, GPR156, GPX7, GTSE1, H2AZ1, H2BW2, HAUS5, HDAC2, HENMT1, HNRNPD, HNRNPL, HSF2, ISY1, KATNA1, KCNG1, KHDRBS1, KIF20A, KIF2C, KIF7, KIFC1, KREMEN2, LMNB1, LMNB2, MAMSTR,
MARVELD1, MCM2, MCM3, MDFI, MEIG1, MFAP2, NCAPG, NDC80, NKX2-4, NKX3-2, NRM, NTF4, NUF2, ORC6, P3H1, PLTP, POLA2, RAB28, RAD54L, RFC4, RMI2, ROR2, RPS19, RUMY1, RUMY2,
RUMY3, RUMY4, SENP1, SERPINH1, SERTAD4, SHISA8, SIX1, SLBP, SNRPD1, SPC24, SPDL1, SPINDOC, TBX1, TCF3, TCF7L1, TMEM237, TMSB15B, TP73, TPX2, TRIM59, TUBB, TWIST1, UBE2T, VASH2, XXYLT1
